Organism: Mus musculus
Source: Gene Ontology annotations
Aspect: molecular function
Evidence codes: ISO sequence orthology

Genes annotated directly (1):
- Sis (sucrase isomaltase): enables, ISO

Further genes annotated to more specific terms (1):
- Mgam (maltase-glucoamylase)

GO term: beta-fructofuranosidase activity
Catalysis of the reaction: a fructofuranosylated fructofuranosyl acceptor + H2O = a non fructofuranosylated fructofuranosyl acceptor + a beta-D-fructofuranoside.
Identifier: GO:0004564
Synonyms: beta-D-fructofuranoside fructohydrolase activity
Parent terms: is a hydrolase activity, hydrolyzing O-glycosyl compounds
Child terms with annotated genes: sucrose alpha-glucosidase activity (2)
